Relations of Homo sapiens EHD4 in curated interaction databases, through Pathway Commons

EHD4 interacts with AASDHPPT (BioGRID) [PMID 22863883]; ABLIM1 (IntAct) [PMID 31585087]; ACTMAP (IntAct/BioGRID) [PMID 26186194, 28514442]; ADSL (BioGRID) [PMID 22863883]; AFP (IntAct/BioGRID) [PMID 21988832]; ANK2 (IntAct) [PMID 20489164]; ATG9A (BioGRID) [PMID 34369648]; BAG2 (IntAct/BioGRID) [PMID 30833792]; BIRC3 (BioGRID) [PMID 30948266]; BTF3 (BioGRID) [PMID 33644029]; CCDC8 (BioGRID) [PMID 24711643]; CDC42 (BioGRID) [PMID 31478661]; CDC5L (IntAct/BioGRID) [PMID 20467437]; CDCP2 (BioGRID) [PMID 33961781]; CDH1 (BioGRID) [PMID 25468996]; CFTR (IntAct) [PMID 36012204]; CGAS (BioGRID) [PMID 30471916]; CLPX (IntAct/BioGRID) [PMID 30833792]; CLTC (IntAct/BioGRID) [PMID 26496610]; CTBP1 (BioGRID) [PMID 35831314]; CTPS2 (BioGRID) [PMID 22863883]; DDOST (BioGRID) [PMID 26344197]; DDX19B (BioGRID) [PMID 26186194]; DGKQ (BioGRID) [PMID 22939629]; DNAJA2 (IntAct/BioGRID) [PMID 30833792].
EHD4 interacts with DNAJC7 (BioGRID) [PMID 33957083]; EEF1AKMT3 (BioGRID) [PMID 33961781]; EGFR (BioGRID) [PMID 24797263]; EHD1 (IntAct/BioGRID) [PMID 22863883, 22939629, 30833792]; EHD2 (IntAct/BioGRID) [PMID 30833792, 33961781]; EHD3 (BioGRID) [PMID 33961781]; EP300 (BioGRID) [PMID 33742100]; ETFA (BioGRID) [PMID 30833792]; EXD2 (BioGRID) [PMID 32877691]; EXOC8 (IntAct/BioGRID) [PMID 28514442, 33961781]; EZH2 (BioGRID) [PMID 36517590]; FAM174A (BioGRID) [PMID 33961781]; FAM20C (BioGRID) [PMID 32149426]; FBXO32 (BioGRID) [PMID 33462405]; FSD1 (BioGRID) [PMID 26186194]; GCG (IntAct) [PMID 31585087]; GK (IntAct) [PMID 31585087]; GOLM1 (IntAct) [PMID 27569582]; GRM4 (IntAct) [PMID 31585087]; GSTK1 (IntAct) [PMID 17353931]; GTF3C4 (BioGRID) [PMID 22863883]; GYPB (IntAct) [PMID 31585087]; H2AC4 (BioGRID) [PMID 22863883]; H2AC8 (BioGRID) [PMID 22863883]; HECTD1 (BioGRID) [PMID 29511261].
EHD4 interacts with HEPACAM2 (BioGRID) [PMID 26186194]; HERC2 (BioGRID) [PMID 29511261]; HSPA8 (BioGRID) [PMID 32687490]; IQCF1 (IntAct/BioGRID) [PMID 28514442]; KIF2A (IntAct) [PMID 31585087]; KRAS (BioGRID) [PMID 34079125]; LAMP1 (BioGRID) [PMID 34079125]; LAMTOR1 (BioGRID) [PMID 34079125]; LIFR (IntAct) [PMID 31585087]; LRRK2 (IntAct) [PMID 31046837]; LRSAM1 (BioGRID) [PMID 22863883]; MAP7 (BioGRID) [PMID 33961781]; MCM2 (BioGRID) [PMID 25963833]; MICALL1 (IntAct/BioGRID) [PMID 19864458, 33961781]; MTMR2 (BioGRID) [PMID 22863883]; MYC (BioGRID) [PMID 29467282]; NOL3 (BioGRID) [PMID 22863883]; NT5C2 (BioGRID) [PMID 22863883]; NTNG1 (BioGRID) [PMID 33961781]; NTRK1 (BioGRID) [PMID 25921289]; NTRK3 (IntAct/BioGRID) [PMID 28514442]; OLFM3 (IntAct/BioGRID) [PMID 28514442]; PCDHB16 (IntAct/BioGRID) [PMID 28514442]; PHLDA3 (IntAct) [PMID 17353931]; PINK1 (BioGRID) [PMID 33961781].
EHD4 interacts with PLCG1 (BioGRID) [PMID 22863883]; PLEKHA4 (BioGRID) [PMID 31091453]; POC5 (IntAct) [PMID 30845169]; PPP1CA (IntAct) [PMID 25593058]; PRKN (BioGRID) [PMID 35256949, 35509820]; PSMG1 (BioGRID) [PMID 22863883]; PTPRM (IntAct/BioGRID) [PMID 27880917]; RAB11A (BioGRID) [PMID 37232246]; RAB25 (BioGRID) [PMID 37232246]; RAB5A (BioGRID) [PMID 34079125]; RAB5IF (IntAct) [PMID 17353931]; RAC1 (BioGRID) [PMID 31871319]; RASGRF1 (IntAct/BioGRID) [PMID 21988832]; RBMS2 (BioGRID) [PMID 35831314]; RBSN (IntAct/BioGRID) [PMID 28514442, 33961781]; RFFL (BioGRID) [PMID 30659120]; RHOD (BioGRID) [PMID 31871319]; RHOF (BioGRID) [PMID 31871319]; RHOH (BioGRID) [PMID 31871319]; RHOJ (BioGRID) [PMID 31871319]; RHOU (BioGRID) [PMID 31871319]; RND1 (BioGRID) [PMID 31871319]; RPL38 (BioGRID) [PMID 22863883]; RPN2 (BioGRID) [PMID 36168628]; SARS1 (BioGRID) [PMID 35831314].
EHD4 interacts with SNW1 (IntAct/BioGRID) [PMID 20467437]; SOX2 (BioGRID) [PMID 34732716]; SPANXN5 (BioGRID) [PMID 33961781]; SPRTN (BioGRID) [PMID 33567341]; STX7 (BioGRID) [PMID 26344197]; STYXL1 (IntAct/BioGRID) [PMID 17353931]; SUMO2 (BioGRID) [PMID 32786267]; SYT6 (BioGRID) [PMID 33961781]; SZRD1 (BioGRID) [PMID 22863883]; TENT5C (BioGRID) [PMID 32963011]; TGFBR2 (BioGRID) [PMID 26186194]; TIPARP (BioGRID) [PMID 35439318]; TMEM52B (IntAct/BioGRID) [PMID 28514442]; TMX3 (IntAct/BioGRID) [PMID 30833792]; TNFRSF13B (IntAct/BioGRID) [PMID 28514442]; TPCN2 (IntAct/BioGRID) [PMID 28514442]; TRIM11 (IntAct/BioGRID) [PMID 28514442, 33961781]; TRIM28 (BioGRID) [PMID 29955894]; TRIM67 (BioGRID) [PMID 36215168]; TSC22D1 (IntAct) [PMID 17353931]; UBA2 (BioGRID) [PMID 22863883]; UBR5 (BioGRID) [PMID 31365120]; UQCRC2 (BioGRID) [PMID 26344197]; VPS45 (IntAct/BioGRID) [PMID 30833792]; VWA5A (IntAct/BioGRID) [PMID 28514442].
EHD4 interacts with WARS1 (BioGRID) [PMID 26344197]; WIF1 (BioGRID) [PMID 33961781]; ZC3HC1 (BioGRID) [PMID 22863883].